# GO0006099 tricarboxylic acid cycle

Organism: Homo sapiens
Source: miEAA, miRWalk GO mature

microRNAs (50):
- hsa-let-7a-3p
- hsa-let-7a-5p
- hsa-let-7b-5p
- hsa-miR-1-3p
- hsa-miR-103a-2-5p
- hsa-miR-106a-5p
- hsa-miR-106b-5p
- hsa-miR-122-5p
- hsa-miR-1226-3p
- hsa-miR-124-3p
- hsa-miR-125a-5p
- hsa-miR-125b-5p
- hsa-miR-1260b
- hsa-miR-1296-5p
- hsa-miR-1301-3p
- hsa-miR-130b-5p
- hsa-miR-15b-5p
- hsa-miR-16-5p
- hsa-miR-17-5p
- hsa-miR-183-5p
- hsa-miR-186-5p
- hsa-miR-193b-3p
- hsa-miR-222-3p
- hsa-miR-26b-5p
- hsa-miR-27b-3p
- hsa-miR-28-5p
- hsa-miR-29b-3p
- hsa-miR-30a-5p
- hsa-miR-320a-3p
- hsa-miR-324-3p
- hsa-miR-324-5p
- hsa-miR-335-5p
- hsa-miR-339-5p
- hsa-miR-342-3p
- hsa-miR-34a-5p
- hsa-miR-361-5p
- hsa-miR-423-3p
- hsa-miR-425-3p
- hsa-miR-484
- hsa-miR-503-5p
- hsa-miR-615-3p
- hsa-miR-7-5p
- hsa-miR-760
- hsa-miR-877-3p
- hsa-miR-92a-3p
- hsa-miR-92b-3p
- hsa-miR-92b-5p
- hsa-miR-93-3p
- hsa-miR-98-5p
- hsa-miR-99a-5p
